perineuronal net
Macaca mulatta, Gene Ontology annotations

A dense extracellular matrix (ECM) that forms around many neuronal cell bodies and dendrites late in development and is responsible for synaptic stabilization in the adult brain.

Identifier: GO:0072534
Synonyms: PNN
Parent terms: is a perisynaptic extracellular matrix
Aspect: cellular component
Evidence codes: IBA biological aspect of ancestor; IEA electronic annotation

Genes annotated directly (3):
- BCAN (brevican): is active in, IBA | located in, IEA
- HAPLN4 (hyaluronan and proteoglycan link protein 4): is active in, IBA | located in, IEA
- TNR (tenascin R): located in, IEA

Genes annotated directly: is active in, IBA (6):
- ACAN (aggrecan)
- HAPLN1 (hyaluronan and proteoglycan link protein 1)
- HAPLN2 (hyaluronan and proteoglycan link protein 2)
- HAPLN3 (hyaluronan and proteoglycan link protein 3)
- NCAN (neurocan)
- VCAN (versican)
